Organism: Homo sapiens
Source: GeneSigDB
Tissue: Brain
Study organism: Human
Platform: affy_U133Plus2
Source paper: PMID 17533364, TableS31

Genes (349):
AASDHPPT ABCG4 AC093323.3 ACAD8 ACAT1 ACRV1 ACVR2B ADGRA3 AFAP1 ALG8 ALG9 ALKBH8 AMOTL1 ANAPC15 ANKRD28 ANKRD49 APEH APLP2 ARCN1 ARHGAP1 ARHGAP32 ARHGEF12 ARHGEF17 ARIH2 ARL8B
ARRB1 ASPNAT ASRGL1 ATG16L2 ATG7 ATM ATP5ME ATP5MG ATXN7 AZI2 BACE1 BAD BAP1 BCO2 BEND4 BIRC2 BKGD BLOC1S4 BOD1L1 BTD BUD13 C11orf71 C2CD3 CACNA1D CADM1
CAPN7 CBL CC2D2A CCDC12 CCDC174 CCDC66 CCDC82 CCDC85B CDC25A CDON CENATAC CEP295 CEP57 CFAP68 CHEK1 CHL1 CHORDC1 CLASP2 CLNS1A CLPB CMTM6 CMTM8 CNOT10 CNTN4 COA4
CPEB2 CPLX1 CRBN CREBZF CRIPAK CRMP1 CTB-79E8.3 CTBP1 CTDSPL CTNNB1 CUL5 CWC15 CWF19L2 CYTL1 DALRD3 DCAF1 DCAF16 DCUN1D5 DDX10 DGAT2 DHX15 DHX30 DLAT DPAGT1 DPF2
DYNC1LI1 DYNC2H1 EDEM1 EED EI24 EIF1B ELP6 EMSY EPM2AIP1 FADS3 FAM168A FAM193A FAM76B FANCD2 FCHSD2 FDX1 FDXACB1 FEZ1 FGD5 FOXP1 FOXRED1 FRYL FTH1 FUT4 FYCO1
FYRD1 GAK GLB1L2 GLB1L3 GLT8D1 GNL3 GOLGA4 GRIA4 GRPEL1 H2AX HAUS3 HIKESHI HINFP HMBS HYAL2 HYLS1 HYOU1 IFT46 IL17RD IMPDH2 INTS4 IQSEC1 JAGN1 JAM3 JRKL
KDM4D KIAA1143 KIF15 KMT2A KRABD1 LAMTOR1 LAP3 LARS2 LETM1 LIMD1 LRRFIP2 LRRN1 LRTOMT LSM3 LTO1 LYAR MAEA ME3 MED17 MED28 METTL6 MIR1226 MKRN2 MLH1 MRE11
MRFAP1 MRFAP1L1 MRPL48 MRPS25 MSANTD2 MSANTD4 MTMR14 MTMR2 MYRIP NAALAD2 NARS2 NCAM1 NCAPD3 NCAPG NDUFAF3 NDUFC2 NEAT1 NEK4 NELFA NFRKB NGLY1 NKAPD1 NKTR NME6 NOP14
NPAT NR2C2 NSD2 NUMA1 NUP210 OGG1 OXSR1 PAAF1 PACRGL PAK1 PANX1 PBRM1 PCF11 PCGF3 PDCD6IP PGM2 PI4K2B PICALM PIGG PLAAT3 POLD3 PPME1 PPP1CA PRDM10 PRKAR2A
PTS PUS3 QARS QRICH1 RAB30 RAB5A RAB6A RAD18 RAF1 RBM15B RBM6 RBM7 RBMS3 RBPJ RBSN RDX RELL1 RGS12 RHOA RNF169 RNF214 RNF26 RNF4 RP11-113K21.5 RP11-166D19.1
RP11-440L14.1 RP11-58B17.1 RP11-727A23.5 RP11-864I4.1 RPL15 RPS25 RPS3 RPUSD4 RSF1 SATB1 SC5D SCAP SDHD SEC22C SETD2 SETD5 SETMAR SH3BP2 SHISA3 SHISA5 SIDT2 SIK3 SLAIN2 SLBP SLC30A9
SLC35F2 SLC37A4 SLC4A7 SLC75A1 SMARCC1 SMIM20 SNORA32 SNORA7A SNORD14C SNORD14E SNORD22 SNX19 SPCS2 SRSF8 SS18L2 STIMATE STT3A STT3B SYT7 TACC3 TADA3 TAF1D TAF6L TATDN2 TBC1D1
TBC1D14 TBC1D5 TBCEL TENM4 TEX264 THAP12 THUMPD3 THYN1 TIMM8B TKT TLCD5 TMEM115 TMEM123 TMEM126A TMEM126B TMEM135 TMEM175 TMEM218 TMEM25 TMEM43 TOP2B TPCN2 TRAK1 TREX1 TSKU
TUSC2 UBE2E1 UBE4A UBP1 UGDH USP28 USP4 UVRAG VGLL4 VHL VPS26B WDR48 WDR6 ZBTB44 ZC3H12C ZKSCAN7 ZNF202 ZNF445 ZNF502 ZNF589 ZNF621 ZNF721 ZPR1 ZPR1P1

Signature: Brain_Lastowska07_548genes
Table S3. Gene lists from regions of loss For each genomic region  genes highlighted are over-expressed in tumours showing loss compared to tumours with no loss. Location of genes according to Ensembl Genome Data Resourses  Human Genebuild 41 (http://www.ensembl.org )
